Gene list: autosomal
Species: Homo sapiens
Database: Harmonizome dataset GeneRIF Biological Term Annotations
Set type: biological term
Association: gene-biological term associations from literature-supported statements describing functions of genes
Measurement: association by literature curation

Genes (641):
ABCA3, ABCA4, ABCC8, ACBD5, ACE, ACTA1, ACTA2, ACTG1, ACTG2, ACTN1, ACVR1, ADAM17, ADAM9, ADAMTSL4, ADCY5, ADD1, ADRA2B, AGPAT2, AGT, AGTR1, AIRE, AKT1, AKT2, ALG3, ALMS1,
ALOX12B, ALOXE3, ALS2, ANGPTL3, ANKH, ANO10, ANOS1, AP2B1, AP2S1, AP4E1, APC, APOB, APOE, APP, AQP2, ARHGAP45, ARMC5, ASPM, ATF2, ATL1, ATP13A2, ATP6V0A2, ATP6V0A4, ATP7B, ATXN1,
ATXN2, ATXN3, AVP, AVPR2, B2M, BAG3, BBS1, BEST1, BFSP1, BIN1, BMP1, BMP4, BRAF, BSCL2, BSND, C1QTNF5, C9orf72, CABP4, CACNA1A, CACNA1C, CAPN5, CARD14, CARD9, CASQ2, CASR,
CAV3, CBX4, CC2D1A, CCDC88C, CCT5, CD36, CD4, CD8A, CDH23, CDHR1, CDK5RAP2, CDKL3, CDKN2A, CELIAC2, CERKL, CERT1, CFAP418, CFAP53, CFHR5, CHMP2B, CHN1, CHRFAM7A, CHRNA2, CHRNA4, CHRNB2,
CHUK, CLCN1, CLCN7, CLDN16, CLN3, CNGA1, COCH, COL11A2, COL1A1, COL1A2, COL2A1, COL3A1, COL4A1, COL4A3, COL4A4, COL6A1, COL6A2, COL6A3, COL7A1, COL8A2, COL9A1, COL9A2, CPA6, CPAP, CPT1A,
CRB1, CRB2, CRH, CRX, CRYAA, CRYAB, CRYBA1, CRYBB1, CRYBB2, CRYBB3, CRYGB, CRYGC, CRYGD, CSF1R, CSF3R, CTSK, CXCR2, CXCR4, CYBA, CYP11B1, CYP19A1, CYP1B1, CYP7B1, DAZL, DDHD2,
DEPDC5, DES, DFNA53, DFNB55, DFNY1, DKC1, DKK3, DMP1, DMPK, DNAJB2, DNAJC5, DNASE1L3, DNM2, DNMT1, DOCK8, DOLK, DSC2, DSG4, DSP, DST, DUOX2, DYM, DYSF, DYT13, DYT17,
EDA, EDAR, EDNRA, EDNRB, EFEMP1, EGFR, ELN, ELOVL4, ENAM, EPHA2, ERLIN2, ETFDH, EYS, FAM161A, FAM20A, FBN1, FBXO31, FECH, FGA, FGD4, FGF14, FGF23, FGF3, FGFR1, FGFR3,
FH, FLNC, FOS, FOXC1, FOXD3, FOXP2, FOXP3, FRG2, FSCN2, FTCD, FTL, FUS, FXN, FZD4, G6PC3, GABRA1, GALK1, GATA2, GATA6, GATAD1, GBA1, GBA2, GCDH, GCH1, GCK,
GCM2, GCNT2, GDAP1, GFAP, GFER, GH1, GHR, GIGYF2, GINGF3, GJA1, GJA3, GJA8, GJB2, GJB3, GJB6, GJC2, GLI3, GLRA1, GNA11, GNAS, GNAT1, GNB1, GNE, GNRHR, GPSM2,
GRIK2, GRIP1, GSDME, GSS, GUCA1A, GUCA1B, GUCY2D, HAX1, HCRT, HFE, HINT1, HLA-B, HNF1A, HNF1B, HNF4A, HOXA2, HPGD, HPSE2, HR, HSD3B7, HSF4, HSPB1, HTRA1, HTRA2, IFNGR1,
IFNGR2, IGF1, IHH, IL12RB1, IL17A, IL1RN, IMPDH1, INF2, ITGA6, ITGB3, ITGB6, ITPR1, JAK3, JUN, KCNA1, KCNC3, KCND3, KCNJ10, KCNQ2, KCNQ3, KCNQ4, KERA, KIF1A, KIF5A, KISS1R,
KL, KLHL7, KLHL9, KLK4, KRT10, KRT17, KRT5, KRT71, KRT74, L1CAM, LAMA2, LBR, LDLR, LDLRAP1, LGI1, LHFPL5, LHX5, LIM2, LIPA, LIPH, LMNA, LMNB1, LOXHD1, LPA, LPAR6,
LRP5, LRRK2, LY6E, MACROH2A1, MAF, MAK, MAPT, MARS2, MARVELD2, MASTL, MAT1A, MC3R, MC4R, MCDR3, MDH1, MED23, MEF2A, MEFV, MERTK, METTL23, MFN2, MFRP, MFSD8, MIP, MNX1,
MRE11, MSX1, MTM1, MTOR, MUTYH, MYBPC1, MYH11, MYH14, MYH7, MYH9, MYL2, MYO15A, MYO1A, MYO1E, MYO6, MYO7A, MYOC, MYOT, MYP12, MYP2, NADK2, NAGS, NCF1, NCF2, NCF4,
NDE1, NEDD4L, NEIL1, NEUROG1, NF2, NIPA1, NIPAL4, NKX2-5, NOBOX, NOG, NOP10, NOS3, NOTCH3, NPC1L1, NPHS2, NPPA, NR2E3, NR3C2, NR4A2, NRL, NTRK1, OCA2, OGDH, OPA1, OPA3,
OPN1LW, OPN1MW, OSTM1, OTOA, OTOF, OTX2, P3H1, PABPC1P2, PABPN1, PAH, PAPSS2, PARK7, PARL, PAX6, PAX9, PCSK9, PDE6B, PDE6C, PDK2, PDYN, PFN1, PGM3, PHOX2B, PI4K2A, PIGT,
PINK1, PITPNM3, PITX2, PJVK, PKD1, PKD2, PKHD1, PLA2G6, PLCB4, PLCD1, PLCE1, PLCZ1, PLEC, PLEKHG4, PLIN2, PLOD1, PMP22, PMS2, PNKD, PNPLA1, PNPLA6, PODXL, POLG, POLG2, POLRMT,
POSTN, POU2F1, POU4F3, PPP2R2B, PRKAG2, PRKCG, PRKCSH, PRKN, PRKX, PRNP, PROK2, PROKR2, PROM1, PRPF3, PRPF31, PRPF4, PRPF8, PRPH2, PRSS1, PRSS12, PRX, PSEN1, PSEN2, PTH1R, PTK2B,
PTPN11, PYCR1, PYGM, RAB33B, RAB7A, RAF1, RB1, RBP3, RDH12, REEP1, REN, RHO, RIMS1, RNASET2, ROR2, RP1, RP9, RPE65, RSPO4, RYR1, SACK1H, SACS, SAG, SALL4, SAMHD1,
SAX1, SCN1B, SCN5A, SCN8A, SCN9A, SCNN1A, SCNN1B, SCNN1G, SCO2, SDHC, SEC63, SELENON, SERPINA1, SERPING1, SETX, SGCE, SH3TC2, SIGMAR1, SLC19A2, SLC1A1, SLC25A4, SLC26A4, SLC29A3, SLC2A1, SLC2A10,
SLC35A1, SLC39A4, SLC40A1, SLC45A2, SLC4A1, SLC4A11, SLC4A4, SLC5A5, SMAD3, SMARCAL1, SMN1, SNCA, SNRNP200, SOD1, SORT1, SPAST, SPATA16, SPG11, SPG19, SPG21, SPG7, SPP1, SPRED1, SRC, ST14,
STAP1, STAT1, STAT3, STIL, STK4, STUB1, SUMO1, SYNGAP1, SYNJ1, TACSTD2, TAF1, TARDBP, TBP, TBX3, TCIRG1, TEAD1, TECR, TECTA, TENM3, TENT5A, TERC, TERT, TFAM, TFCP2, TGFB1,
TGFBI, TGIF1, TGM1, TH, THAP1, TICAM1, TK2, TMC1, TMCO1, TMEM126A, TMEM38B, TMIE, TMPRSS3, TNFRSF11A, TNFRSF1A, TNFSF11, TNK2, TOPORS, TOR1AIP1, TP53, TP63, TPM3, TPP2, TRAC, TRDN,
TRPM1, TRPV4, TRPV5, TSHR, TTR, TULP1, TUSC3, TWNK, TYMP, TYR, TYRP1, UBD, UCHL1, UMOD, UNC93B1, USH1C, USH2A, VAV1, VCAN, VCP, VEGFA, VHL, VLDLR, VPS13A, VPS35,
VPS37A, VSX2, VWF, WASHC4, WDR19, WDR62, WFS1, WNT10A, WNT10B, WRN, WWOX, XYLT1, ZFYVE26, ZMPSTE24, ZNF141, ZP1
